Organism: Homo sapiens
Source: Harmonizome dataset Pathway Commons Protein-Protein Interactions
Set type: interacting protein
Association: protein-protein associations from low-throughput or high-throughput protein-protein interaction data
Measurement: association by data aggregation

Genes (2287):
AAK1, AAMP, AARS1, AASS, ABCB7, ABCD1, ABCD3, ABCE1, ABCF1, ABCF3, ABT1, ACACA, ACACB, ACADVL, ACAT1, ACIN1, ACLY, ACO2, ACOT8, ACOT9, ACOX1, ACP1, ACSM3, ACTA2, ACTB,
ACTBL2, ACTC1, ACTG1, ACTG2, ACTL6A, ACTN1, ACTN2, ACTN3, ACTN4, ACTR1A, ACTR2, ACTR3, ADAMTSL4, ADK, ADNP, ADRM1, AFDN, AFG2A, AFG2B, AFG3L2, AGBL1, AGK, AGL, AGO1, AGO2,
AGO3, AGPAT5, AGPS, AGRN, AHCY, AHNAK, AHSA1, AICDA, AIFM1, AIMP1, AIMP2, AK2, AKAP1, AKAP8, AKAP8L, AKR7A2, ALAD, ALB, ALDH18A1, ALDH1B1, ALDH1L2, ALDH2, ALDH3A2, ALDOA, ALG1,
ALYREF, AMPD1, ANAPC1, ANAPC2, ANAPC7, ANK2, ANKFY1, ANKHD1, ANKLE2, ANKRD11, ANKRD12, ANKRD17, ANLN, ANP32A, ANP32B, ANXA1, ANXA11, ANXA2, ANXA7, AP1B1, AP1G1, AP2A1, AP2B1, AP2M1, AP2S1,
AP3B1, AP3D1, APBB1IP, APEH, APEX1, API5, APOB, APOBEC3B, APOE, APPL1, APRT, AQR, ARAP1, ARCN1, ARF1, ARF3, ARF4, ARF5, ARFGEF2, ARFIP1, ARG1, ARGLU1, ARHGAP21, ARHGAP4, ARHGEF1,
ARHGEF2, ARHGEF6, ARHGEF7, ARID1A, ARL1, ARL2, ARPC3, ARPC5L, ARR3, ARRB1, ARRB2, ASAH1, ASF1A, ASPH, ASS1, ATAD1, ATAD3A, ATAD3C, ATG16L1, ATG3, ATG4A, ATG4B, ATG7, ATL3, ATM,
ATP1A1, ATP1A2, ATP1A3, ATP1A4, ATP2A1, ATP2A2, ATP2A3, ATP2B1, ATP2B2, ATP2B3, ATP2B4, ATP4A, ATP5F1A, ATP5F1B, ATP5F1C, ATP5F1D, ATP5ME, ATP5MF, ATP5MK, ATP5PB, ATP5PD, ATP5PO, ATP6V1A, ATP6V1B2, ATP6V1G2,
ATP6V1H, ATR, ATRX, ATXN10, ATXN2L, AURKA, AURKB, AZGP1, AZI2, BABAM1, BABAM2, BAG2, BAG4, BAG6, BAZ1A, BCAP31, BCAS2, BCL2L2-PABPN1, BCL7C, BCLAF1, BCR, BEND4, BEND5, BID, BLM,
BLVRB, BMP2K, BOLA2, BRD2, BRD4, BRD7, BRD8, BRIX1, BSG, BTAF1, BUB1, BUB1B, BUB3, BYSL, BZW1, BZW2, C18orf32, C1orf116, C1QBP, C2CD5, CABLES1, CABLES2, CACYBP, CAD, CALCOCO2,
CALM1, CALR, CAMK1D, CAMK2D, CAMK2G, CAMKK2, CAMKMT, CAND1, CANX, CAP1, CAPG, CAPN1, CAPN2, CAPNS1, CAPRIN1, CAPZA1, CAPZA2, CAPZB, CARD10, CARD9, CARM1, CARS1, CAT, CAVIN1, CAVIN3,
CBL, CBR1, CBX3, CCAR1, CCDC124, CCDC6, CCDC8, CCDC85C, CCDC86, CCN1, CCNA2, CCNB1, CCND2, CCND3, CCNT1, CCT2, CCT3, CCT4, CCT5, CCT6B, CCT7, CCT8, CD2AP, CDC16, CDC20,
CDC23, CDC27, CDC37, CDC42, CDC42EP1, CDC5L, CDC73, CDCA4, CDH1, CDIPT, CDK1, CDK12, CDK13, CDK18, CDK2, CDK2AP1, CDK3, CDK5, CDK7, CDK9, CDKN1A, CDKN1B, CDKN2A, CDKN2AIP, CDSN,
CEP43, CEPT1, CFL1, CHCHD1, CHCHD2, CHCHD3, CHD1L, CHD3, CHD4, CHD7, CHD8, CHEK1, CHERP, CHI3L1, CHLSN, CHMP2A, CHMP4B, CHTF18, CHTOP, CHUK, CIRBP, CIZ1, CKAP4, CKAP5, CKB,
CLASP1, CLGN, CLIC1, CLINT1, CLN6, CLNS1A, CLP1, CLPB, CLPP, CLPX, CLTA, CLTB, CLTC, CLTCL1, CNBP, CNNM3, CNOT1, CNOT10, CNOT11, CNOT12, CNOT3, CNP, COASY, COL4A5, COL8A1,
COLGALT1, COP1, COPA, COPB1, COPB2, COPE, COPG1, COPG2, COPRS, COPS3, COPS4, COPS5, COPS6, CORO1C, CORO7, COXFA4, CPAP, CPNE1, CPNE3, CPSF1, CPSF2, CPSF3, CPSF4, CPSF6, CPSF7,
CPT1A, CRKL, CSDE1, CSE1L, CSK, CSNK1A1, CSNK1A1L, CSNK1D, CSNK2A1, CSNK2A2, CSNK2B, CSTA, CSTB, CSTF3, CTNNA1, CTNNB1, CTNND1, CTPS1, CTPS2, CTSA, CTSD, CTSH, CTTN, CTTNBP2, CTTNBP2NL,
CUL1, CUL2, CUL3, CUL4A, CUL4B, CUL7, CUL9, CWC15, CWF19L1, CYB5R3, CYCS, CYFIP1, CYFIP2, CYP2C8, CYRIA, CYRIB, DAP3, DARS1, DAZAP1, DBN1, DBR1, DCAF7, DCD, DCTN1, DCTN2,
DDB1, DDOST, DDR1, DDRGK1, DDX1, DDX17, DDX18, DDX19A, DDX19B, DDX20, DDX21, DDX23, DDX24, DDX27, DDX39A, DDX39B, DDX3X, DDX41, DDX42, DDX46, DDX47, DDX5, DDX50, DDX52, DDX54,
DDX55, DDX56, DDX6, DECR1, DENND3, DEPDC7, DGAT2L7P, DGKA, DGKE, DGKZ, DHCR24, DHCR7, DHRS2, DHRS4, DHX15, DHX16, DHX30, DHX36, DHX38, DHX8, DHX9, DIAPH1, DIAPH3, DIDO1, DIMT1,
DKC1, DLAT, DLD, DLG5, DLST, DMAP1, DNAJA1, DNAJA2, DNAJA3, DNAJA4, DNAJB1, DNAJB11, DNAJB6, DNAJC10, DNAJC13, DNAJC7, DNAJC9, DNM1, DNM1L, DNM2, DNM3, DNMT1, DOCK1, DOCK2, DOCK5,
DOCK7, DOCK8, DOCK9, DOK1, DOK7, DPF2, DPM1, DPY30, DPYSL2, DRG1, DSC1, DSG1, DSG4, DSP, DST, DTYMK, DUS3L, DUT, DYNC1H1, DYNC1I2, DYNC1LI1, DYNC1LI2, DYNC2H1, DYNLL1, DYNLL2,
EBNA1BP2, ECH1, ECPAS, ECT2, EDC4, EEA1, EEF1A1, EEF1A1P5, EEF1A2, EEF1AKMT3, EEF1B2, EEF1D, EEF1G, EEF2, EEFSEC, EFTUD2, EGFR, EHD1, EHD4, EHHADH, EHMT1, EIF2AK2, EIF2AK4, EIF2B4, EIF2D,
EIF2S1, EIF2S2, EIF2S3, EIF3A, EIF3B, EIF3C, EIF3D, EIF3E, EIF3F, EIF3G, EIF3H, EIF3I, EIF3K, EIF3L, EIF3M, EIF4A1, EIF4A2, EIF4A3, EIF4B, EIF4E, EIF4ENIF1, EIF4G1, EIF4G2, EIF4G3, EIF4H,
EIF5A, EIF5A2, EIF5B, ELAVL1, ELF2, ELMO2, ELOC, ELP1, EMD, EMG1, EML4, ENAH, ENO1, ENO2, EP400, EPB41L3, EPB41L5, EPN1, EPPK1, EPRS1, EPS15, EPS15L1, EPS8L2, ERAL1, ERBIN,
ERCC1, ERCC3, ERCC6L, ERGIC3, ERH, ERLIN1, ERLIN2, ERP44, ESD, ESF1, ESYT1, ESYT2, ETF1, ETFA, ETFBKMT, ETV6, EWSR1, EXOC1, EXOC2, EXOC3, EXOC4, EXOC5, EXOC7, EXOSC10, EXOSC2,
EXOSC3, EXOSC4, EXOSC5, EXOSC6, EZR, F8, FAF1, FAF2, FAM120A, FAM86B2, FAM91A1, FANCD2, FANCI, FAR1, FARP1, FARSB, FASN, FASTKD2, FAU, FBL, FBXO22, FBXO25, FBXO6, FBXW7, FBXW8,
FDFT1, FEN1, FER, FERMT1, FERMT3, FGFBP1, FGFR1OP2, FHOD1, FIBP, FIP1L1, FKBP4, FKBP8, FLG, FLG2, FLII, FLNA, FLNB, FLNC, FLOT1, FN1, FOXK1, FOXK2, FSCN1, FTO, FTSJ3,
FUBP1, FUBP3, FUS, FXR1, FYCO1, FYTTD1, G3BP1, G3BP2, GABARAP, GABARAPL2, GAK, GALK1, GANAB, GAPDH, GARS1, GART, GATAD2A, GATAD2B, GCDH, GCN1, GDI2, GEMIN4, GEMIN5, GEMIN6, GFAP,
GFM1, GFPT1, GFPT2, GGH, GLO1, GLRX3, GLUD1, GLYATL3, GM2A, GMDS, GMPS, GNA12, GNA13, GNA14, GNAI2, GNAI3, GNAL, GNAO1, GNAS, GNAT3, GNB1L, GNB3, GNL3, GNPAT, GOLGA2,
GOLGA7, GOLGB1, GP1BB, GPC6, GPI, GPKOW, GPN1, GPRC5A, GPS2, GRB2, GRK2, GRK3, GRPEL1, GRWD1, GSDME, GSK3A, GSK3B, GSN, GSPT1, GSTK1, GSTP1, GTF2B, GTF2I, GTF3C1, GTF3C2,
GTF3C3, GTF3C4, GTF3C5, GTF3C6, GTPBP1, GTPBP10, GTPBP4, GUCY2F, GUF1, GULP1, GYS1, H1-1, H1-10, H1-2, H1-4, H1-5, H2AC21, H2AC4, H2BC13, H2BC17, H2BC21, H3-3A, H3-4, H4C6, HACD3,
HACL2, HADHA, HADHB, HARS1, HASPIN, HAT1, HAUS5, HAUS7, HAX1, HBA2, HBE1, HBG1, HBG2, HBS1L, HBZ, HCFC1, HCFC2, HDAC1, HDAC2, HDAC3, HDAC5, HDAC6, HDLBP, HEATR1, HEATR3,
HEBP1, HELLS, HERC2, HEXIM1, HEXIM2, HIC2, HIGD1A, HIP1, HIP1R, HIRA, HK2, HKDC1, HLTF, HMGA1, HMGB1, HMGB2, HMGB3, HNF4A, HNRNPA0, HNRNPA1, HNRNPA2B1, HNRNPA3, HNRNPAB, HNRNPC, HNRNPCL1,
HNRNPD, HNRNPDL, HNRNPF, HNRNPH1, HNRNPH2, HNRNPH3, HNRNPK, HNRNPL, HNRNPLL, HNRNPM, HNRNPR, HNRNPU, HNRNPUL1, HNRNPUL2, HP1BP3, HRNR, HS2ST1, HSD17B10, HSD17B12, HSD17B4, HSDL2, HSP90AA1, HSP90AA2P, HSP90AA4P, HSP90AB1,
HSP90AB2P, HSP90AB4P, HSP90B1, HSPA12A, HSPA1B, HSPA1L, HSPA4, HSPA4L, HSPA5, HSPA6, HSPA7, HSPA8, HSPA9, HSPB1, HSPBP1, HSPD1, HSPE1, HSPH1, HTATSF1, HTT, HUWE1, HYOU1, IARS1, IDH1, IDH2,
IDH3A, IDH3B, IDH3G, IDS, IER5, IFI16, IFIH1, IGBP1, IGF2BP1, IGF2BP2, IGF2BP3, IGF2R, IGHA1, IGHG1, IK, IKBIP, IKBKB, IKBKE, IKBKG, ILF2, ILF3, ILK, ILKAP, IMMT, IMP3,
IMPA2, IMPDH2, INPPL1, INTS1, INTS12, INTS13, INTS3, INTS6, INTS8, IPO13, IPO4, IPO5, IPO7, IPO8, IPO9, IQCB1, IQGAP1, IQGAP2, IQGAP3, IQSEC1, IRAK1, IRGQ, IRS4, IST1, ITGA4,
ITGA5, ITGB2, ITGB4, ITPK1, ITSN2, JUN, JUP, KANSL1, KARS1, KCNAB1, KCNH2, KCTD12, KDELR2, KDM1A, KDM5A, KEAP1, KHDRBS1, KHSRP, KIDINS220, KIF11, KIF21A, KIF27, KIF2C, KIF4A, KIF5A,
KIF5B, KIF5C, KIFBP, KLB, KLC1, KLF5, KLHL12, KMT2D, KNL1, KPNA1, KPNA2, KPNA4, KPNB1, KRT1, KRT10, KRT13, KRT14, KRT15, KRT16, KRT17, KRT18, KRT19, KRT2, KRT24, KRT27,
KRT3, KRT31, KRT32, KRT33B, KRT35, KRT4, KRT5, KRT6A, KRT6B, KRT6C, KRT7, KRT71, KRT73, KRT75, KRT76, KRT77, KRT78, KRT8, KRT80, KRT81, KRT82, KRT85, KRT9, KTI12, KTN1,
KYAT3, LAGE3, LAMB2, LANCL1, LARP1, LARP4, LARP4B, LARS1, LAS1L, LBR, LCP1, LDHA, LDHAL6A, LDHB, LDLRAP1, LEMD3, LENG9, LEO1, LETM1, LGALS1, LGALS3BP, LIMA1, LIMS1, LIMS2, LIN7A,
LMAN2, LMNA, LMNB1, LMO7, LONP1, LPCAT1, LPCAT2, LRPPRC, LRRC1, LRRC15, LRRC40, LRRC47, LRRC59, LRRC8C, LRWD1, LSM12, LSM14A, LSM3, LTV1, LUC7L, LUC7L2, LUC7L3, LYAR, LYPLA1, LYPLA2,
LYPLAL1, LYZ, LZTR1, M6PR, MACF1, MACROD1, MACROH2A1, MAD1L1, MAD2L1, MAGED1, MAGED2, MAGEE2, MAIP1, MAP1A, MAP1B, MAP1LC3A, MAP1LC3B, MAP1S, MAP2K2, MAP2K3, MAP2K4, MAP2K7, MAP3K1, MAP3K11, MAP3K3,
MAP4, MAP7, MAP7D1, MAPK1, MAPK13, MAPK14, MAPK8, MAPKAP1, MAPRE1, MARCKS, MARK1, MARK2, MARK3, MARK4, MARS1, MAT2A, MATR3, MAX, MBD3, MBNL1, MCCC1, MCCC2, MCM2, MCM3, MCM4,
MCM5, MCM6, MCM7, MDH2, MDM2, MDN1, ME2, MED12, MED12L, MED16, MED4, MELK, MEMO1, MET, METTL13, METTL18, MFN2, MGME1, MICOS13, MICU1, MIF, MKI67, MLEC, MLF2, MLH1,
MLKL, MLX, MMP2, MMS19, MOB1A, MOB4, MOGS, MORF4L1, MORF4L2, MOV10, MPHOSPH10, MPP2, MRE11, MRM1, MRPL12, MRPL19, MRPL43, MRPL48, MRPL9, MRPS11, MRPS12, MRPS14, MRPS16, MRPS18B, MRPS2,
MRPS22, MRPS23, MRPS27, MRPS28, MRPS31, MRPS34, MRPS35, MRPS7, MRPS9, MRTO4, MSH2, MSH3, MSH6, MTA1, MTA2, MTA3, MTAP, MTCH1, MTDH, MTFMT, MTHFD1, MTHFD1L, MTHFD2, MTPN, MTREX,
MVP, MYBBP1A, MYBPC2, MYC, MYCBP2, MYH10, MYH9, MYL6, MYO15B, MYO18A, MYO1B, MYO1C, MYO1E, MYO1F, MYO5C, MYO9A, MYO9B, NAA10, NAA15, NAA38, NACA, NACC1, NAP1L1, NAP1L4, NAPA,
NARS1, NASP, NAT10, NBN, NBR1, NCAPD2, NCAPD3, NCAPG, NCAPH, NCBP1, NCKAP1L, NCOA5, NCOR1, NCOR2, NCSTN, NDC80, NDUFA2, NDUFA5, NDUFA8, NDUFS1, NDUFS2, NDUFS3, NEDD1, NEDD4, NEDD8,
NEK1, NEK9, NELFA, NELFB, NELFCD, NELFE, NF1, NFIC, NFKB1, NFKB2, NIBAN1, NIBAN2, NIP7, NIPBL, NIPSNAP1, NIPSNAP2, NKTR, NME1, NME2, NMT1, NOA1, NOC3L, NOC4L, NOLC1, NOM1,
NOMO1, NONO, NOP10, NOP14, NOP16, NOP2, NOP53, NOP56, NOP9, NOS2, NOTCH1, NPM1, NQO1, NQO2, NR2C2, NR2F2, NR2F6, NRDC, NRF1, NRG1, NSF, NSMAF, NSUN2, NSUN5, NTPCR,
NUAK1, NUCLEOLIN, NUDC, NUDT1, NUDT16L1, NUDT21, NUF2, NUFIP2, NUMA1, NUP107, NUP133, NUP153, NUP155, NUP188, NUP205, NUP210, NUP214, NUP37, NUP88, NUP93, OAT, OBSL1, OGDH, OGDHL, OGT,
OLA1, OLR1, OPA1, OPLAH, ORC2, ORC3, OSBPL8, OSGEP, OTULINL, OXSR1, P4HA1, P4HB, PABPC1, PABPC3, PABPC4, PABPN1, PACRG, PACS1, PAFAH1B3, PAICS, PAIP2, PAK1, PAK4, PAN2, PARP1,
PARP4, PARVA, PARVB, PAXIP1, PBRM1, PC, PCBP1, PCBP2, PCCA, PCCB, PCF11, PCID2, PCM1, PCMT1, PCNA, PCNT, PDCD10, PDCD5, PDCD6, PDCD6IP, PDHA1, PDHB, PDIA3, PDIA4, PDIA6,
PDLIM7, PDPK1, PDXK, PEBP1, PECR, PEF1, PEG10, PEG3, PELO, PELP1, PES1, PEX1, PEX10, PEX13, PEX14, PEX16, PEX19, PEX2, PEX3, PEX5, PFDN2, PFDN5, PFDN6, PFKFB3, PFKL,
PFKM, PFKP, PFN1, PFN2, PGAM1, PGAM5, PGD, PGK1, PGRMC1, PHB1, PHB2, PHF5A, PHGDH, PHLDB2, PHLDB3, PI4KA, PICALM, PIGK, PIK3R2, PIK3R4, PIM1, PIN1, PIP4K2A, PKM, PKN1,
PKN2, PKP1, PKP3, PLAA, PLEC, PLIN3, PLK1, PLOD1, PLOD3, PLRG1, PLS1, PLS3, PMVK, PNKD, PNN, PNP, PNPLA6, POFUT2, POGZ, POLD1, POLDIP2, POLE, POLR1A, POLR1B, POLR1C,
POLR1F, POLR1G, POLR2A, POLR2B, POLR2C, POLR2E, POLR2H, POLR2I, POLR3A, POLR3C, POLR3D, POLR3E, POLRMT, POP1, POP5, POTEKP, PPA1, PPA2, PPFIA1, PPFIA2, PPFIA3, PPIA, PPID, PPIH, PPIL1,
PPL, PPM1A, PPM1B, PPM1D, PPM1G, PPME1, PPP1CA, PPP1CB, PPP1CC, PPP1R10, PPP1R12A, PPP2CA, PPP2CB, PPP2R1A, PPP2R1B, PPP2R2A, PPP2R2B, PPP2R2C, PPP2R2D, PPP2R3B, PPP2R5A, PPP2R5B, PPP2R5C, PPP2R5D, PPP2R5E,
PPP3CB, PPP4C, PPP4R1, PPP4R2, PPP4R3A, PPP4R3B, PPP4R4, PPP6C, PPP6R3, PPT1, PRCC, PRDX1, PRDX2, PRDX3, PRDX4, PRDX6, PRKAA1, PRKAA2, PRKAB1, PRKAB2, PRKACA, PRKACB, PRKAG1, PRKAG2, PRKAR2A,
PRKCA, PRKCD, PRKCI, PRKCSH, PRKD1, PRKDC, PRMT1, PRMT5, PRP4K, PRPF19, PRPF3, PRPF38B, PRPF39, PRPF4, PRPF40A, PRPF6, PRPF8, PRPH, PRR14L, PRR4, PRRC2C, PRSS1, PSD4, PSMA1, PSMA2,
PSMA3, PSMA4, PSMA5, PSMA6, PSMA7, PSMB1, PSMB2, PSMB3, PSMB4, PSMB5, PSMC1, PSMC2, PSMC3, PSMC4, PSMC5, PSMC6, PSMD1, PSMD11, PSMD12, PSMD13, PSMD14, PSMD2, PSMD3, PSMD4, PSMD6,
PSMD7, PSMD9, PSME3, PSME4, PSPC1, PSTPIP2, PTBP1, PTBP2, PTBP3, PTCD3, PTGES2, PTGES3, PTK2B, PTPA, PTPN11, PTPN14, PTPN23, PTRH2, PUF60, PUM1, PUM2, PURA, PUS1, PUS7, PWP1,
PYCR1, PYCR3, PYGL, QARS, QKI, R3HCC1, RAB10, RAB11FIP5, RAB1B, RAB35, RAB7A, RABGAP1, RAC1, RAC2, RACGAP1, RACK1, RAD18, RAD21, RAD50, RAE1, RAF1, RALY, RAN, RANBP1, RANBP2,
RANBP6, RANGAP1, RAP1B, RAP2B, RARS1, RASSF1, RASSF5, RAVER1, RBBP4, RBBP5, RBBP6, RBBP7, RBM10, RBM12B, RBM14, RBM15, RBM15B, RBM17, RBM22, RBM25, RBM26, RBM28, RBM3, RBM34, RBM39,
RBM4, RBM42, RBM45, RBM4B, RBM7, RBMX, RBMXL1, RBMXL2, RBX1, RCBTB1, RCC1, RCC2, RCN2, RCOR1, RCOR3, RECQL4, RFC1, RFC2, RFC3, RFC4, RFC5, RFX1, RFX5, RHBDD2, RHOT1,
RHOT2, RIF1, RIN1, RING1, RIOK1, RNF130, RNF17, RNF2, RNF32-DT, RNGTT, RNH1, RNMT, RNPEP, RNPS1, RO60, ROCK2, RPA1, RPAP1, RPL10, RPL10A, RPL10L, RPL11, RPL12, RPL13, RPL13A,
RPL14, RPL15, RPL17, RPL18, RPL18A, RPL19, RPL21, RPL22, RPL23, RPL23A, RPL24, RPL26, RPL26L1, RPL27, RPL27A, RPL28, RPL29, RPL3, RPL30, RPL31, RPL32, RPL34, RPL35, RPL35A, RPL36,
RPL37A, RPL38, RPL4, RPL5, RPL6, RPL7, RPL7A, RPL8, RPLP0, RPLP1, RPLP2, RPN1, RPN2, RPP30, RPS10, RPS11, RPS12, RPS13, RPS14, RPS15, RPS15A, RPS16, RPS17, RPS18, RPS19,
RPS2, RPS20, RPS21, RPS23, RPS24, RPS25, RPS26, RPS27, RPS27L, RPS28, RPS29, RPS3, RPS3A, RPS4X, RPS4Y1, RPS5, RPS6, RPS6KA1, RPS6KA2, RPS6KA3, RPS6KA4, RPS6KA6, RPS6KB2, RPS7, RPS8,
RPS9, RPSA, RPTN, RRBP1, RREB1, RRM1, RRP1, RRP12, RRS1, RSL1D1, RSU1, RTCA, RTCB, RTRAF, RUVBL1, RUVBL2, RXRB, S100A11, S100A7, S100A8, S100A9, SACK1G, SACK1H, SAFB, SAFB2,
SAG, SAMHD1, SAR1B, SARS1, SART1, SART3, SCAF4, SCAF8, SCAMP3, SCAP, SCCPDH, SCFD2, SCO2, SCRIB, SCYL1, SCYL2, SDC3, SDCBP, SDF2L1, SDF4, SDHA, SDHB, SEC22B, SEC23A, SEC23B,
SEC24B, SEC24C, SEC31A, SEC31B, SEC61A1, SEC61B, SEC63, SEH1L, SENP3, SEPTIN7, SEPTIN9, SERBP1, SERPINB12, SERPINB3, SERPINB8, SERPINH1, SERTAD4, SET, SETX, SF1, SF3A1, SF3A2, SF3A3, SF3B1, SF3B2,
SF3B3, SF3B4, SF3B5, SFI1, SFPQ, SFXN3, SGCG, SGO1, SGO2, SGPL1, SH3BP1, SHC1, SHMT1, SHOC2, SHROOM3, SIK2, SIK3, SIKE1, SIN3A, SKA1, SKA2, SKA3, SKI, SKIL, SKP1,
SLC16A1, SLC1A3, SLC1A5, SLC25A1, SLC25A10, SLC25A11, SLC25A12, SLC25A13, SLC25A19, SLC25A21, SLC25A22, SLC25A24, SLC25A3, SLC25A33, SLC25A4, SLC25A5, SLC25A6, SLC2A1, SLC39A7, SLC3A2, SLC7A5, SLIRP, SLIT2, SLMAP, SLTM,
SMAD2, SMAD3, SMAD4, SMARCA2, SMARCA4, SMARCA5, SMARCAD1, SMARCB1, SMARCC1, SMARCC2, SMARCD1, SMARCE1, SMC1A, SMC2, SMC3, SMC4, SMCHD1, SMG5, SMG7, SMN2, SMU1, SMURF1, SMURF2, SNAPC4, SND1,
SNRNP200, SNRNP27, SNRNP40, SNRNP70, SNRPA, SNRPA1, SNRPB, SNRPB2, SNRPC, SNRPD1, SNRPD2, SNRPD3, SNRPE, SNRPF, SNRPG, SNU13, SNUPN, SNW1, SNX12, SNX2, SNX3, SOX15, SPATS2L, SPEN, SPIN1,
SPIN3, SPINDOC, SPR, SPTAN1, SPTBN1, SPTLC1, SQOR, SQSTM1, SREK1, SRI, SRM, SRP14, SRP19, SRP54, SRP68, SRP72, SRP9, SRPK1, SRPRA, SRPRB, SRPX, SRRM1, SRRM2, SRRT, SRSF1,
SRSF10, SRSF11, SRSF2, SRSF3, SRSF4, SRSF5, SRSF6, SRSF7, SRSF9, SSB, SSBP1, SSR1, SSR3, SSR4, SSRP1, SSUH2, STAB1, STAG1, STAG2, STAT1, STAT2, STAT3, STAT5B, STAU1, STBD1,
STIP1, STK10, STK24, STK25, STK3, STK33, STK38, STK4, STMN1, STOM, STON2, STRAP, STRBP, STRIP1, STRIP2, STRN, STRN3, STRN4, STT3A, STUB1, STXBP2, SUB1, SUCLG1, SUGP2, SUGT1,
SUMO1, SUMO2, SUMO3, SUMO4, SUN2, SUPT16H, SUPV3L1, SURF4, SYK, SYMPK, SYNCRIP, SYNE1, TAB1, TAF12, TAF15, TAF5L, TAF9, TAGLN2, TANC2, TANK, TAOK1, TARDBP, TARS1, TARS2, TBC1D15,
TBC1D2B, TBK1, TBKBP1, TBL1X, TBL1XR1, TCERG1, TCOF1, TCP1, TCP11L1, TDRD12, TECR, TFAM, TFB2M, TFG, TFPI, TGM1, TGM2, TGM3, THAP1, THBS1, THOC1, THOC2, THOC6, THRAP3, TIA1,
TIAL1, TIMM13, TIMM23, TIMM50, TIMMDC1, TJP1, TJP2, TLN1, TLN2, TMC1, TMED10, TMED2, TMED9, TMEM109, TMEM160, TMEM214, TMEM33, TMEM94, TMOD3, TMPO, TNFAIP2, TNIK, TNK1, TNK2, TNPO1,
TNPO2, TNRC6B, TOMM22, TOMM34, TOMM70, TOP1, TOP2A, TOX4, TP53, TP53BP1, TPP1, TPR, TPX2, TRA2A, TRABD, TRAF1, TRAFD1, TRAP1, TRIM21, TRIM28, TRIM41, TRIM45, TRIP12, TRIP13, TRMT112,
TRMT1L, TRMT2A, TRMT6, TRMT61A, TRPV4, TRRAP, TRUB1, TSG101, TSLIG3A, TSLIG3B, TSN, TSPAN10, TSPYL4, TSR1, TSR2, TTBK2, TTC1, TTC27, TTC9C, TTK, TTLL12, TTN, TUBA1A, TUBA1B, TUBA1C,
TUBA3C, TUBA3E, TUBA4A, TUBA8, TUBAL3, TUBB, TUBB1, TUBB2A, TUBB2B, TUBB3, TUBB4A, TUBB4B, TUBB6, TUBB8, TUBG1, TUBG2, TUBGCP2, TUBGCP3, TUBGCP4, TUFM, TUT4, TWF1, TXN, TYMS, U2AF1,
U2AF2, U2SURP, UBA1, UBA5, UBA52, UBA7, UBAP2L, UBASH3B, UBB, UBC, UBD, UBE2L3, UBE2M, UBE2N, UBE2NL, UBE2Q1, UBE2S, UBE3C, UBL4A, UBL5, UBN1, UBR2, UBR4, UBR5, UCHL5,
UCK2, UFL1, ULK3, UMPS, UNC45A, UNC80, UPF1, UPF2, UQCRC2, USO1, USP10, USP15, USP24, USP28, USP39, USP48, USP5, USP7, UTP14A, UTP18, UTP3, UTRN, VAMP8, VAPA, VARS1,
VARS2, VASP, VBP1, VCAM1, VCL, VCP, VDAC1, VDAC2, VHL, VIM, VKORC1, VPS33A, VPS33B, VPS35, VPS36, VPS51, VRK1, VSIG8, VTA1, WAPL, WASHC5, WBP2, WDR18, WDR26, WDR33,
WDR36, WDR48, WDR5, WDR6, WDR62, WDR77, WIZ, WRNIP1, WWOX, WWP2, XPNPEP3, XPO1, XPO4, XPO5, XPO6, XPO7, XPOT, XRCC4, XRCC5, XRCC6, XRN1, XRN2, YAE1, YARS1, YBEY,
YBX1, YBX3, YEATS4, YES1, YLPM1, YTHDC2, YTHDF2, YWHAB, YWHAE, YWHAG, YWHAH, YWHAQ, YWHAZ, YY1, ZBTB21, ZBTB7C, ZC3H11A, ZC3H15, ZC3H4, ZC3HAV1, ZC3HC1, ZCCHC3, ZCCHC8, ZFP91, ZFR,
ZFYVE9, ZMPSTE24, ZNF121, ZNF207, ZNF281, ZNF326, ZNF568, ZNF638, ZNF787, ZRANB2, ZWILCH, ZYX

Set: CCT6A
chaperonin containing TCP1, subunit 6A (zeta 1). The protein encoded by this gene is a molecular chaperone that is a member of the chaperonin containing TCP1 complex (CCT), also known as the TCP1 ring complex (TRiC). This complex consists of two identical stacked rings, each containing eight different proteins. Unfolded polypeptides enter the central cavity of the complex and are folded in an ATP-dependent manner. The complex folds various proteins, including actin and tubulin. Alternate transcriptional splice variants of this gene, encoding different isoforms, have been characterized. In addition, several pseudogenes of this gene have been located. [provided by RefSeq, Jun 2010] (NCBI Entrez Gene Database, 908)
Link: http://www.ncbi.nlm.nih.gov/gene/908
